# ONECUT2 (one cut homeobox 2)

Organism: Homo sapiens
Source: ChEA3, GTEx co-expression library
Content: the 300 genes whose expression follows the factor's most closely across GTEx samples

Co-expressed genes (300):
SLC38A3, ASPDH, PAQR9-AS1, C2orf72, F11, LINC00574, KLKB1, GLS2, RIDA, SARDH, TMPRSS6, SLC30A10, A1CF, SLC27A5, TTR, NADK2, ABCC6, F7, NR1I3, ABCC6P1, PROC, PIPOX, HPN, APOC1, MAT1A,
SLC22A25, ABCG5, HSD17B6, SLC2A2, F12, APOC4, RDH16, CYP2C9, GJB1, HGFAC, SERPIND1, APOA2, C3P1, AFM, AGXT, SLC22A7, SMLR1, SLC22A9, PAH, DBH-AS1, TTPA, TM4SF4, GBP7, ADH6, ABCG8,
GPR88, PON1, KNG1, ANGPTL3, HISLA, CYP2C8, LINC00870, F13B, SLC22A1, ALDH8A1, APOC2, GOLT1A, EHHADH, ADH4, ABAT, ACOT12, LINC02499, ITIH1, UPB1, HRG, SYNDIG1L, A1BG, PLGLA, SERPINA4, DRD1,
ANO3, GCKR, HAO1, PPP1R1B, GCGR, CFHR2, AHSG, APOM, ADH1A, LINC01831, TFR2, FTCD, CYP2D6, UROC1, HABP2, CYP4A22, SLCO1B3, APOC3, DMGDH, LINC01018, CYP2D7, AMBP, AKR1C4, CYP2E1, ITIH2,
LINC02428, ARID3C, OBSCN-AS1, CLDN14, AKR1D1, FAM99B, F9, SLC10A1, RTP3, DPYS, C5, FMO3, UGT2B10, CYP2A6, ASGR1, VTN, CA5A, GNG7, LIPC, TTC36, CYP8B1, MBL2, HPCA, SERPINF2, SLC38A4,
SLC25A47, FETUB, LECT2, SERPINC1, RGS14, PROX1, ACSM2A, NPC1L1, SPP2, PDE1B, CBS, PGLYRP2, APOH, IGFALS, CYP4F2, CYP4V2, CHDH, GYS2, NIPSNAP1, LPAL2, TUNAR, DCXR, HAAO, GLYCTK, PKLR,
XYLB, ACSM2B, ACADSB, PTPN5, BAAT, C8A, HNF4A-AS1, SLCO1B1, NAT2, PLG, CPS1, KDM8, GLTPD2, SERPINA6, PON3, MASP2, CYP4A11, APOC1P1, HPD, DACT2, KCNH4, ANG, ACSM5, HSD17B13, F2,
HNF1A, EVA1A, LINC02484, IDNK, BDH1, APOA5, PROZ, PCP4, CYP46A1, APCS, AFMID, LINC01551, OTC, UGT2B15, DHTKD1, THNSL1, CPB2, ONECUT1, GLYATL1, C8G, RASD2, LINC02362, GPR6, APOA1, RIC8B,
SLC28A1, C8B, ASGR2, SLC17A2, LIME1, TLCD4, RBP4, LINC02027, ARPP21, RGS9, ALB, EXOC3L4, MST1, NGEF, HAO2, SEC14L2, ADAMTS13, ST8SIA3, CFHR4, TDO2, ACAA1, LPA, ITIH4, FAM99A, LINC01558,
SLCO1B7, COLEC10, DNAJC22, CHRNA4, CFHR1, GLDC, UGT2B4, CES5A, PBLD, CPN2, GLYAT, CFHR3, B3GALT5-AS1, CYP4F11, G6PC1, ABCC2, AGT, DGKB, SAA4, SLC22A10, NEU4, HPX, GRB14, AMDHD1, HPN-AS1,
PNKD, AGMO, DECR2, LINC00939, FUOM, PLA2G12B, ORM2, LINC01767, KHK, SLC13A5, KMO, DLX6, USH2A, PDE10A, SLC46A1, SCP2, SCLY, LBX2, GC, PPP3CA, SERPINA7, HULC, TMEM82, AZGP1P1, SERPINA11,
CYP4F3, DMRTA1, HTR6, SEC14L4, ATF5, SEPHS2, C4BPB, SLC17A4, SFXN1, NAGS, ALDH5A1, ACBD4, NR0B2, ENTPD3, HGD, CYP1A2, THPO, GAD2, LINC02037, ALDH4A1, CYP27A1, NSUN6, SLC6A12, ADORA2A, ARPP19
